GO term: D3 vitamins binding
Species: Sus scrofa
Database: Gene Ontology annotations
Description: Binding to D3 vitamins.
Identifier: GO:1902271
Parent terms: is a vitamin D binding
Child terms with annotated genes: calcitriol binding (1); calcidiol binding (1)
Aspect: molecular function
Evidence codes: IEA electronic annotation

Genes annotated directly (1):
- CYP2R1 (cytochrome P450 family 2 subfamily R member 1): enables, IEA

Further genes annotated to more specific terms (2):
- VDR (vitamin D receptor)
- GC (GC vitamin D binding protein)
